Smith-McCort dysplasia 2
Homo sapiens, GenCC gene-disease validity submissions

Identifier: MONDO:0014087

Genes (1):
- RAB33B (RAB33B, member RAS oncogene family): strong (autosomal recessive, Labcorp Genetics (formerly Invitae)) PMID:22652534 PMID:23042644; strong (autosomal recessive, PanelApp Australia) PMID:22652534 PMID:23042644
